Organism: Homo sapiens
Source: Alliance of Genome Resources disease annotations
Evidence codes: IAGP association of genotype and phenotype

Associated genes (1):
- TNRC6A (trinucleotide repeat containing adaptor 6A): implicated, IAGP

Disease: familial adult myoclonic epilepsy 6
A familial adult myoclonic epilepsy that has material basis in a heterozygous 5-bp repeat expansion in the TNRC6A gene on chromosome 16p12.1.
Identifier: DOID:0111696
Synonyms: BAFME6; benign adult familial myoclonic epilepsy 6; FAME6; familial cortical myoclonic tremor and epilepsy 6; familial cortical myoclonic tremor with epilepsy 6; FCMTE6
Parent terms: is a autosomal dominant disease; is a familial adult myoclonic epilepsy
